Gene set: hsa-miR-4423-3p
Species: Homo sapiens
Database: Harmonizome dataset TargetScan Predicted Conserved microRNA Targets
Link: http://www.targetscan.org/cgi-bin/targetscan/vert_70/targetscan.cgi?mirg=hsa-miR-4423-3p
Set type: microRNA
Association: target gene-microRNA associations predicted using conserved miRNA seed sequences
Measurement: association by computational motif search

Genes (333):
ANKHD1, SGMS2, MTMR10, EAF1, RYR3, TRIB3, KLF5, SLC35D1, TPPP3, MAP2K1, TIMM8A, HSD17B10, SLC38A2, TCF3, TCF4, FMNL2, LRRTM2, KCTD9, CELF1, SPTBN1, POLR3G, PDSS1, ZNF45, ANKRD50, ANKRD29,
HADHB, GAB2, TCAIM, BBS12, CDCA7L, DNAAF5, UXS1, TMEM263, EPB41L5, PAQR3, SNX13, PPM1E, KAT2B, GPRC5C, DIAPH1, MTUS2, TCF12, SLC6A20, GNPDA2, PLEC, AFF3, TRAK1, PHF13, GALNT1, TBC1D1,
DENND1B, AHCTF1, AATF, SNTB1, TRIM23, VAT1L, BLOC1S5, TENT5C, GAN, MESD, CCDC71L, APBA1, ZNF24, GK5, KCTD20, PLAG1, SHISA6, SP1, SIX1, DGKB, AMOT, NR4A2, CDH1, GLG1, PATJ,
STK26, SLC44A2, ADRA2A, PPP6C, NIPSNAP2, CRLS1, PYGO2, ZNF449, SENP2, FRS2, SLC6A15, FSD1L, TRPC1, TBX15, PPP1R2, SEC11A, RARG, RAB26, SLC35F5, SCN2A, FNBP1L, DIP2A, SOX10, SLC12A2, ANKRD34C,
USP53, YWHAZ, CDH12, ADAM10, AMER1, SCN1A, LIFR, ATP8A1, CCND2, BDP1, BTF3L4, SCN3A, SYNGR1, CCNK, BMPR1A, TRA2B, PTDSS1, TET3, ITPR2, TMEM47, NIBAN1, ZYG11B, GLIPR2, DCP1A, RTL4,
JADE1, CHP1, GOLGB1, ELOVL5, AKAP12, DMAC1, LUC7L2, SHISAL1, CDK19, ZNF583, TRIM66, TAF7L, ESYT1, USP9X, PPP6R3, ANO6, NPY1R, HCN1, SKI, HEPACAM, MBNL2, LITAF, HBEGF, ACVR1C, FZD5,
GMFB, TNS1, FUT8, FGD4, CD2AP, SSX2IP, TBX5, ZSCAN29, TMEM117, MYF5, PRKN, ELMOD1, PLCXD3, LCOR, TLL2, ARFGEF2, ABAT, SMAP1, CNTNAP2, KCTD5, SP7, GATAD2B, PTBP1, GREM1, ADCY6,
KIAA0930, PEG3, TMEM63C, TVP23C, ANKRD6, DAG1, KHDRBS2, EDIL3, ZZZ3, TSHZ3, ATRN, ZNF518A, PADI2, DMXL1, TPP1, POU2F1, MIGA1, RASGRP4, NUP153, MARCKSL1, SLC30A3, ZBTB33, STARD13, CYYR1, STK38L,
TRAPPC6B, PRKD3, KCNK10, YAF2, CALCOCO2, LANCL1, WIPF3, SYNJ2BP, RAP1A, UCP3, DNAL1, ELAVL4, ARHGEF37, BICRA, PTGFR, PIK3C2A, VPS13C, SLIT1, FUT4, PICALM, UCK2, CTNND2, IKZF4, GAB1, GNA13,
AGFG1, IGSF11, NFATC3, MIEF1, ANKRD40, BDNF, MAPK8IP3, PPP2R2A, RAB3GAP2, GARRE1, E2F4, SETBP1, DNMT3A, EDA, SBNO1, UBTD2, ZZEF1, POU2F2, LSAMP, KLK10, CREBZF, ONECUT2, LPP, NR3C1, OTUD4,
SSTR1, MAPK1IP1L, SLAIN2, SIDT2, CNOT6L, SPRED1, DACT1, RABL3, AGO1, PRLR, HECA, SORCS1, PABPC1L2A, PPM1D, MIB1, E2F3, PABPC1L2B, GNE, ANKFY1, GPCPD1, CERT1, CTDSPL, CUL5, ARHGEF12, RGL1,
SPOCK1, ELL, SLITRK4, ELAVL3, KCTD7, LRRC59, GMEB2, PAG1, ANKRD44, MAP3K3, MAP4K4, TMEM106B, PTPRO, RBMS3, FLVCR1, JPT2, SLC25A53, WNK3, NOS1AP, ATG2B, SEC14L5, B4GALT1, USP46, KPNA4, TAOK1,
AAK1, MSRB3, RRP15, MEF2C, IRAG1, LNPK, PGRMC2, PHF21A, JMY, NAPEPLD, CAPRIN1, XIAP, FRMPD4, CXADR, KLF12, APBB2, SLC1A2, HIPK2, SMYD1, SGCD, ESR1, CALM1, SLC25A36, IDS, CREB5,
TNRC6B, NMT2, HNRNPA3, PHC3, ICMT, KIAA1671, TGFBR3, MGA
